DLX2 (distal-less homeobox 2)
Homo sapiens, ChEA3 tissue library, skin

Content: genes co-expressed with the factor in samples of this tissue

Co-expressed genes (300):
PPP1R26P1, RP11-192H23.4, SAMD11P1, SSTR1, RP11-253M7.3, SAPCD2P3, AMDHD1, SLC22A20P, TBX3, RP11-567G24.1, TYRO3P, SMAD7, KRT18P57, METTL21A, ID1, YBX1P4, BBS5, C15orf40, MTND4P12, MT-ND5, SLC38A9, RP11-395C17.1, ZBTB12BP, ID3, MS4A4E,
CDC42EP3P1, PRMT1P1, RP4-756H11.4, U2AF1, RASEF, ABHD17AP3, RP11-1J11.1, CTB-75G16.1, ORC6, TUBB3P2, BRD2, HNRNPRP1, DCLK2, AC011999.1, FBXL14, GOSR1, RP11-239C9.1, RP11-823P9.3, RP11-974F13.5, ABT1P1, FAM204CP, RP13-672B3.5, CAV3, ZNF746, MARCKSL1P1,
CTC-571O20.1, CTD-2522E6.4, AMOTL2, SLC25A2, CITED2, DENND3, NRG1, IER5, MIDN, AEN, AC008522.1, ACTG1P3, HUS1B, SLFNL1, RP11-451F14.1, FGF5, SLC7A5P2, RP11-193I22.2, RP1-66H9.1, DLX1, TERT, FMN2, TSSC2, YPEL4, PABPC4L,
RP11-392O18.2, MTCYBP18, FOSL1, AK3P5, RP11-136F16.2, CCDC85A, NUTF2P5, ADAMTS1, MEAK7, CRIPTOP6, AC012362.3, FLCN, PCDH10, TLE4, KLF2, DAGLB, RPS20P31, KLF6, PROSER3, SLC25A39P1, FOXL1, CSNK1D, RP11-39E3.4, PDE1C, RP11-635N19.2,
MESTP1, SRGAP1, UTP25, KCNN2, RP11-274J7.3, PLK3, CLK3, BMPR1AP1, RP11-357G3.1, HNRNPMP1, RP11-346C16.2, MCCD1, CEP295NL, SEBOX, RBPMS2P1, SDHCP3, RAB26, TRIM11, MRPS5, VMP1, TCF3P1, EIF4BP5, AJAP1, PSMD9, RPL29P14,
USP36, BRD7P4, TIPARP, RP11-644F5.10, EID3, AC083855.5, CCDC71L, CCN1, SHROOM3, TRA2B, RNASE10, RP11-397P13.6, SLC2A3P4, RP11-677O4.4, ANKLE2, IER2, HNRNPA1P49, JMJD6, CYCSP40, ANXA2R, CEP95, IFNL1, ASB6, DUSP1, PPP1R15A,
EPC1, JRK, OPA3, RP1-131F15.2, FAM43A, TPST2P1, IFNL2, PGAM1P5, RP11-674I16.1, MAP3K12, RXFP4, RP3-431A14.4, GJA1P1, MAFG, IFNL3, PEX26, MED9, CNTF, CD160, CYP3A5, DPF2, RP11-109P14.8, ABL2, RP11-680G24.4, TRPM4,
USF1P1, HNRNPA1P14, ATXN7L2, TMPPE, SCHIP1, CACNA1C, SGIP1, PRELID1P3, NOCT, KRT18P31, OR4F15, CHCHD3P2, RBM14, POU5F1P4, GPR17, CYP1A1, FEZ2, PANK2, WDR62, JUN, EIF1, FERRY3, RILPL2, OR7E100P, MTCYBP3,
PHGR1, RP11-98E6.1, ETF1P2, ALPP, FBXL12, AP000304.12, DNM1P38, RUNX1, MED26, FAM86DP, GATA2, KRT18P7, RBM7, TMPRSS9, RP3-522J7.5, RP11-445J14.1, TBC1D10A, HECW2, RP11-1H8.1, MT-ND1, RP11-286N22.8, KCTD10, FRMD6, KLF3P1, DPY19L2P2,
RP11-575G13.2, PPRC1, ARHGAP22, GATD1, HYPK, EML6, NFKBIZ, GPN2, YRDCP2, DSEL, RGMB, IFNB1, OR7E103P, UPK3B, SMG1P7, PMAIP1, SPRYD4, GSG1, MPLKIP, SPDYE3, HOXA9, PSG3, SIRT7, DIP2C-AS1, MAB21L1,
HIC1, ASB1, BCAR3, GAS2L2, SOCS3, CDKN1B, RYKP1, SCO1, ZMYND15, MED28, RP11-366I13.3, MT-ND4L, CATSPERB, CDC42EP2, OR4F14P, RBMXL3, ERVFRD-1, DFFBP1, AFF3, ARMC7, DNMBP, EXT1, LRRC4, RUNDC1, PHLDA1,
C11orf68, RP11-356I18.1, A1BG, SPRY2, DNM1P51, ZFAND5, RP11-344A7.1, S1PR3, ELOC, WHAMMP3, SEC13P1, C4orf36, CARD19, ZCCHC3, TNF, GCNT7, MTCL2, PSG4, ABHD11, CD70, CCL3L3, STAG3L3, UAP1L1, ZNF687, AC012513.4
